Phenotype: testicular hyperplasia
Species: Mus musculus
Database: Mouse Genome Informatics, Mammalian Phenotype annotations of single-gene genotypes
Description: increase in the number of normal cells in normal arrangement in the testes, typically resulting in increased size
Identifier: MP:0001149
Synonyms: hyperplastic male gonad; hyperplastic testes; hyperplastic testicles; testis hyperplasia
Parent terms: is a enlarged testis

Genes whose perturbation gives this phenotype (1):
- Cdkn1b (cyclin dependent kinase inhibitor 1B): Cdkn1b<tm1Kin>/Cdkn1b<tm1Kin> PMID:8646779
